# pontocerebellar hypoplasia type 1E

Organism: Xenopus tropicalis
Source: Alliance of Genome Resources disease annotations
Evidence codes: IEA electronic annotation

A pontocerebellar hypoplasia type 1 characterized by onset shortly after birth of severe hypotonia and respiratory insufficiency with most patients dying within weeks of birth that has material basis in homozygous or compound heterozygous mutation in the SLC25A46 gene on chromosome 5q22.1.

Associated genes (1):
- slc25a46 (solute carrier family 25 member 46): implicated via orthology, IEA based on SLC25A46 (Hsa)

Identifier: DOID:0112330
Synonyms: PCH1E
Parent terms: is a autosomal recessive disease; is a pontocerebellar hypoplasia type 1
